# Rad6-Rad18 complex

Organism: Canis lupus familiaris
Source: Gene Ontology annotations
Aspect: cellular component
Evidence codes: IBA biological aspect of ancestor; IEA electronic annotation

A ubiquitin ligase complex found to be involved in post-replicative bypass of UV-damaged DNA and UV mutagenesis. In S. cerevisiae, the complex contains the ubiquitin conjugating enzyme Rad6 and Rad18, a protein containing a RING finger motif and a nucleotide binding motif. The yeast Rad6-Rad18 heterodimer has ubiquitin conjugating activity, binds single-stranded DNA, and possesses single-stranded DNA-dependent ATPase activity.

Genes annotated directly (1):
- RAD18 (RAD18 E3 ubiquitin protein ligase): part of, IBA; IEA

Identifier: GO:0097505
Parent terms: is a ubiquitin ligase complex
